decreased angiotensin I-converting enzyme activity
Mus musculus, Mouse Genome Informatics, Mammalian Phenotype annotations of single-gene genotypes

reduced activity of the exopeptidase that catalyses the conversion of angiotensin I to angiotensin II, a potent vasoconstrictor, and is also involved in the inactivation of bradykinin

Identifier: MP:0003185
Synonyms: decreased ACE activity; reduced angiotensin I-converting enzyme activity
Parent terms: is a abnormal angiotensin I-converting enzyme activity

Genes whose perturbation gives this phenotype (1):
- Ace (angiotensin I converting enzyme): Ace<tm5Keb>/Ace<tm5Keb> PMID:14757757; Ace<tm1Keb>/Ace<tm5Keb> PMID:14757757; Ace<tm8.1Keb>/Ace<tm8.1Keb> PMID:18158355; 2 more
